microRNA set: FUS
Species: Homo sapiens
Database: miEAA, NPInter mature

microRNAs (43):
hsa-miR-1225-3p, hsa-miR-125b-5p, hsa-miR-1262, hsa-miR-1292-5p, hsa-miR-141-3p, hsa-miR-181b-3p, hsa-miR-200a-3p, hsa-miR-202-3p, hsa-miR-2110, hsa-miR-221-3p, hsa-miR-224-3p, hsa-miR-302b-3p, hsa-miR-302d-3p, hsa-miR-3065-3p, hsa-miR-3125, hsa-miR-3144-3p, hsa-miR-3163, hsa-miR-3189-3p, hsa-miR-3202, hsa-miR-323a-3p, hsa-miR-331-3p, hsa-miR-376c-3p, hsa-miR-383-5p, hsa-miR-4257, hsa-miR-4271,
hsa-miR-4275, hsa-miR-4282, hsa-miR-4298, hsa-miR-493-3p, hsa-miR-495-3p, hsa-miR-520d-3p, hsa-miR-522-3p, hsa-miR-524-3p, hsa-miR-548d-3p, hsa-miR-554, hsa-miR-588, hsa-miR-615-3p, hsa-miR-625-3p, hsa-miR-633, hsa-miR-668-3p, hsa-miR-7-1-3p, hsa-miR-7-2-3p, hsa-miR-873-5p
